cellular response to interferon-alpha
Homo sapiens, miEAA, miRPathDB GO Biological process mature

microRNAs (1):
hsa-miR-1-3p
